# Mef2a (myocyte enhancer factor 2a)

Organism: Rattus norvegicus
Source: ChIP-Atlas target genes
Method: ChIP-seq peaks within 5 kb of the transcription start site, averaged over public experiments; at most 1,000 genes are listed

Genes ranked by mean peak score (104):
- Or2n1k (olfactory receptor family 2 subfamily N member 1K)
- Ddr2 (discoidin domain receptor tyrosine kinase 2)
- Tph1 (tryptophan hydroxylase 1)
- Efhb (EF hand domain family, member B)
- Usp29 (ubiquitin specific peptidase 29)
- Megf6 (multiple EGF-like-domains 6)
- Lgr4 (leucine-rich repeat-containing G protein-coupled receptor 4)
- Uhrf2 (ubiquitin like with PHD and ring finger domains 2)
- Vstm4 (V-set and transmembrane domain containing 4)
- Myof (myoferlin)
- Scn4a (sodium voltage-gated channel alpha subunit 4)
- Ppara (peroxisome proliferator activated receptor alpha)
- Lypd6b (Ly6/Plaur domain containing 6B)
- P4ha2 (prolyl 4-hydroxylase subunit alpha 2)
- Or8b101 (olfactory receptor family 8 subfamily B member 101)
- Otud7b (OTU deubiquitinase 7B)
- Pip4k2c (phosphatidylinositol-5-phosphate 4-kinase type 2 gamma)
- Ppp2r5b (protein phosphatase 2, regulatory subunit B', beta)
- Atg2a (autophagy related 2A)
- Mtrfr (mitochondrial translation release factor in rescue)
- Mphosph9 (M-phase phosphoprotein 9)
- Tuba8 (tubulin, alpha 8)
- Ppp2r3a (protein phosphatase 2, regulatory subunit B'', alpha)
- Ca6 (carbonic anhydrase 6)
- Ckap2 (cytoskeleton associated protein 2)
- Gipr (gastric inhibitory polypeptide receptor)
- Garin4 (golgi associated RAB2 interactor family member 4)
- Olr551 (olfactory receptor 551)
- C20h6orf15 (similar to human chromosome 6 open reading frame 15)
- Or8b53 (olfactory receptor family 8 subfamily B member 53)
- Syngr1 (synaptogyrin 1)
- Pnpt1 (polyribonucleotide nucleotidyltransferase 1)
- Rhpn1 (rhophilin, Rho GTPase binding protein 1)
- Or7a44 (olfactory receptor family 7 subfamily A member 44)
- Cdc5l (cell division cycle 5-like)
- Kazn (kazrin, periplakin interacting protein)
- Frmpd1 (FERM and PDZ domain containing 1)
- Cxxc5 (CXXC finger protein 5)
- Nemf (nuclear export mediator factor)
- Crtc1 (CREB regulated transcription coactivator 1)
- Pnp (purine nucleoside phosphorylase)
- Nob1 (NIN1 (RPN12) binding protein 1 homolog)
- Rps29 (ribosomal protein S29)
- Crb2 (crumbs cell polarity complex component 2)
- Zfp110 (zinc finger protein 110)
- Slc19a1 (solute carrier family 19 member 1)
- Scmh1 (Scm polycomb group protein homolog 1)
- LOC499565
- Smarcd2 (SWI/SNF related BAF chromatin remodeling complex subunit D2)
- Rpl7 (ribosomal protein L7)
- Rdh10 (retinol dehydrogenase 10)
- Tulp4 (TUB like protein 4)
- Slc44a4 (solute carrier family 44, member 4)
- Prkag3 (protein kinase AMP-activated non-catalytic subunit gamma 3)
- Ms4a8 (membrane spanning 4-domains A8)
- LOC103695172
- Dot1l (DOT1 like histone lysine methyltransferase)
- Slc5a11 (solute carrier family 5 member 11)
- Iffo1 (intermediate filament family orphan 1)
- Ube2e2 (ubiquitin-conjugating enzyme E2E 2)
- Phf5a (PHD finger protein 5A)
- Or51f2 (olfactory receptor family 51 subfamily F member 2)
- Coq9 (coenzyme Q9)
- Ciapin1 (cytokine induced apoptosis inhibitor 1)
- Cd300a (Cd300a molecule)
- Angptl3 (angiopoietin-like 3)
- Adam6 (ADAM metallopeptidase domain 6A)
- Aco2 (aconitase 2)
- Or9r3c (olfactory receptor family 9 subfamily R member 3C)
- LOC499584
- Or2t47e (olfactory receptor family 2 subfamily T member 47E)
- Npas4 (neuronal PAS domain protein 4)
- Prpf8 (pre-mRNA processing factor 8)
- Slc22a19 (solute carrier family 22, member 19)
- Or4c15 (olfactory receptor family 4 subfamily C member 15)
- Mfng (MFNG O-fucosylpeptide 3-beta-N-acetylglucosaminyltransferase)
- Dnaaf1 (dynein, axonemal, assembly factor 1)
- Bpgm (bisphosphoglycerate mutase)
- Prl3d1 (prolactin family 3, subfamily D member 1)
- Gh1 (growth hormone 1)
- Lrrc28 (leucine rich repeat containing 28)
- Rad51d (RAD51 paralog D)
- Ndufb2 (NADH:ubiquinone oxidoreductase subunit B2)
- Selenoo (selenoprotein O)
- Frzb (frizzled-related protein)
- Flcn (folliculin)
- Med24 (mediator complex subunit 24)
- Gpatch2 (G patch domain containing 2)
- Tmem41b (transmembrane protein 41B)
- Gabrg1 (gamma-aminobutyric acid type A receptor subunit gamma 1)
- Rmnd1 (required for meiotic nuclear division 1 homolog)
- Tmed6 (transmembrane p24 trafficking protein 6)
- Entpd5 (ectonucleoside triphosphate diphosphohydrolase 5)
- Bbof1 (basal body orientation factor 1)
- Garin5b (golgi associated RAB2 interactor family member 5B)
- Fam193b (family with sequence similarity 193, member B)
- Por (cytochrome p450 oxidoreductase)
- Gnb4 (G protein subunit beta 4)
- Zbtb42 (zinc finger and BTB domain containing 42)
- Ankrd1 (ankyrin repeat domain 1)
- Irag1 (inositol 1,4,5-triphosphate receptor associated 1)
- Pex26 (peroxisomal biogenesis factor 26)
- Syt11 (synaptotagmin 11)
- Gon4l (gon-4 like)
